Organism: Homo sapiens
Source: Harmonizome dataset HPO Gene-Disease Associations
Set type: phenotype
Association: gene-phenotype associations by mapping disease genes to disease phenotypes
Measurement: association by data aggregation

Genes (5):
EXT1, EXT2, NR4A3, TAF15, TFG

Gene list: chondrosarcoma
A slowly growing malignant neoplasm derived from cartilage cells, occurring most frequently in pelvic bones or near the ends of long bones, in middle-aged and old people. Most chondrosarcomas arise de novo, but some may develop in a preexisting benign cartilaginous lesion or in patients with ENCHONDROMATOSIS. (Stedman, 25th ed). A malignant mesenchymal tumor arising from cartilage-forming tissues involving the bones. It affects middle-aged to elderly adults, and the pelvic bones, ribs, shoulder girdle, and long bones are the most common sites of involvement. Most chondrosarcomas arise de novo, but some may develop in a preexisting benign cartilaginous lesion. (Experimental Factor Ontology, EFO_0000333)
Link: http://compbio.charite.de/hpoweb/showterm?id=HP:0006765
